Organism: Homo sapiens
Source: Harmonizome dataset MotifMap Predicted Transcription Factor Targets
Set type: transcription factor
Association: target gene-transcription factor associations predicted using known transcription factor binding site motifs
Measurement: association by computational motif search

Genes (4):
DLX1, H2AC6, PDZRN4, PRKACB

Set: POU3F2
POU class 3 homeobox 2. This gene encodes a member of the POU-III class of neural transcription factors. The encoded protein is involved in neuronal differentiation and enhances the activation of corticotropin-releasing hormone regulated genes. Overexpression of this protein is associated with an increase in the proliferation of melanoma cells. [provided by RefSeq, Mar 2012] (NCBI Entrez Gene Database, 5454)
